Hyperfibrinolysis
Homo sapiens, DisGeNET, all sources

UMLS: C3805089
Class: Disease or Syndrome

Score below 0.1, mostly text-mined (12):
C20orf181, PLG, ANXA2, OTOR, ALB, SERPINE1, CAT, F2, PML, PROC, RARA, S100A10
